# SAFB (scaffold attachment factor B) (part 3 of 3)

Organism: Homo sapiens
Source: GTRD 20.06
Method: at least one ChIP-seq meta-cluster of the factor in the promoter, -1000 to +100 bp from the transcription start site

Bound genes, continued:
ENSG00000248334, NPTN, LINC03143, HROB, DTWD2, CDK19, CNPY2, TRA2A, TMCO1, IPO11, AKT3, TMEM175, HEXD, AC084018.1, CA8, THEM6, C4orf33, RPS3, LOC101929270, ENSG00000238132, RGL1, AKAP19, ANKRD23, VSIG10, HDLBP,
ENSG00000259753, PRKCSH, ENSG00000259843, RASGEF1B, SLC38A2, PRIM1, NF2, ZNF767P, RNF207, S100A2, ACTG1P22, PALM3, AC078846.1, FAM131B, AC135048.3, HES2, ASPSCR1, STX6, RNF32-DT, TMEM63B, ZNF580, MSL2, CREM, SNORA48, CEPT1,
PTPDC1, ATL1, ENSG00000272916, SSBP2, IL13, FOCAD-AS1, AARS2, SLC25A21, WDR90, LOC107984948, ARL8B, CHCHD1, C6orf47, DCAKD, BTF3, YY1AP1, FGD5-AS1, ANTXR1, STK17A, AL451085.1, PRPF38AP2, ZMYM1, FGFR1OP2, USP45, FAM227B,
PCBP1-AS1, TMED7, PXYLP1, TOX, ENSG00000235910, HEYL, PITPNM1, BMP2K, JPT1, PRRT4, NOXA1, RNF38, NDUFAF7, MTTP, TTC19, ENSG00000263963, RTF1, AC008608.2, VPS72, RPS2, DENND6B, PPP1R7, RNY3, KBTBD11-AS1, TBCA,
ENSG00000268364, ZNF544, UBE2E2-DT, GAREM2, ENSG00000159239, CAGE1, NPDC1, RPS20, ENSG00000248101, SKAP2, LRRC74B, ENSG00000283515, WNT1, ENSG00000276784, ARFRP1, ZBTB37, HK2, FLNB, ATP13A1, PRSS30P, TMEM150A, FBL, NXPH1, TAF13, PTPMT1,
AC090360.1, SFR1, ENSG00000206549, LOC101928295, CENPS, CCT7, CCDC85C, RPL14, TMEM167B-DT, DLL4, NF1, AP1G2, REPIN1, ZNF234, AL359878.1, ERRFI1, POLR3K, ACAD10, MACIR, NMUR1, PDCD5, TAF10, MIR638, GALNS, MTERF4,
GDPD1, THUMPD3-AS1, RBM20, ZNF202, PREB, ENSG00000163602, ZFAS1, MIR6815, ACD, PGAP2, SLC27A1, ZNF146, TINF2, CREB1, NUP54, AC012615.1, SYNCRIP, TFEB, CENPT, SLC49A3, MUC1, GUSBP11, AC120024.1, IFNGR1, PAIP1,
ENSG00000229742, ADCK2, PRPSAP2, ENSG00000256825, ZBED4, ENSG00000225082, SPECC1, CRYBG1, PIAS2, SLC25A15, KCNS1, PSME1, RARS2, GPX3, LSM11, SPECC1-DT, ANP32B, MATR3, MOB3A, ENSG00000273015, C2CD5, MIR345, IRF6, KCNE3, ZNF212,
JMJD6, DIPK1B, MTCL2, SKP2, MFN1, NDUFA2, NUDCD2, RNPS1, RNF2, NCOA3, ENSG00000260735, RPH3A, LIN9, LZIC, MRPS31P5, FBXL14, ISLR2, ACTG1P25, NDEL1, MTA2, CSAD, ENSG00000228404, XYLT2, FRG1FP, CARS2,
TMEM187, KDM3B, LOC105372480, GPAM, ALDOC, PSMA1, ETV2, GPAT4, HMMR, STT3A-AS1, BIRC2, PTCD1, LARS2, ERC1, ADGRL1-AS1, NOL9, EFHC1, CLIC3, SCAF8, GAS5, ISG15, AFTPH, CDKN1A, RFX2, SMOC2,
RIOX2, TBXAS1, GTPBP1, AC008897.2, AL080276.2, ENO3, PTPN23, ENSG00000279742, MELTF, RPN2, MAN2C1, SH3BP5, SRSF11, EMC9, TSC1, FADS2, TLNRD1, RGS20, MTCH1, JMJD8, CD164, CCT4, ENSG00000261423, RNU6-224P, PPP1R14C,
AKT1, TRIM59, TOP2B, ETNK1, DRAM2, ENSG00000264668, KRTAP5-5, ENSG00000260778, PDZD9, ZKSCAN2-DT, ABCC4, OTUD4, HDHD3, SCFD1, VANGL1, PPARA, GLCCI1, DOC2A, SEPTIN7-DT, GINS3, MGST3, RREB1, RBM6, GCAT, ARHGAP21,
TRIP13, RTP5, SLC4A8, SLC66A3, ENSG00000275198, CDC40, LYSET, STX11, VKORC1L1, MAIP1, AC002310.2, SMARCAD1-DT, MAD2L1BP, AL158152.2, ZNF571, PEX14, MUS81, FOS, POLD4, ZNF367, WDR13, SIN3A, AL512604.3, ENC1, NKIRAS1,
PAOX, WWC3, MIR760, LMO7, MEST, POFUT2, ENSG00000255136, TMCC1, AC132872.2, VDAC2, UBE2J2, AC005779.2, PARD6B, FXYD5, ORC5, SMG1P5, ATXN2, ZKSCAN1, ANO7, CPPED1, ENSG00000261130, JUND, CCDC78, TBPL1, ENSG00000231300,
DSTN, RASD2, CCDC125, ECI2, KDM6B, METTL8, PSMD12, ITGB3, EEF1A1, SOS2, CENPA, SMAP1, XPO1, TRMT44, CAMK1D, APH1A, PNRC2, POLDIP3, ENSG00000196741, ATP1A1, CXCR4, CAND2, TMEM41B, HDAC4-AS1, AL691432.2,
GTF3C4, FDFT1, C8orf82, SLC25A48, PRKRA, MIR3187, FERMT3, PPIEL, LAMTOR5-AS1, MIR4515, AKR7A2, LOC729732, ZNF467, RPGR, TRIM13, COMMD7, ATP6V0E1, TMEM98, GNAI2, NAB2, RAD54L, RBBP8, POLM, AL356488.2, MIR9-3HG,
AC093503.1, MVD, NSMCE1-DT, RXRA, TACC1, ENSG00000198211, MEX3B, PABPC1, SIRT1, UBFD1, TCEA2, CAPN15, TLCD4-RWDD3, SLCO3A1, GCLM, ENSG00000231909, ZNF468, AGK, PRRT2, DUSP28, ENSG00000246889, GLT8D2, CYBRD1, MGAT5, ING5,
TRMT10A, ACO1, PACS1, TPD52L1, ZBED1, PUM2, ANKS6, ZNF8-DT, ENSG00000277782, SHF, TCF3, ENSG00000280987, PDXDC2P-NPIPB14P, ACADVL, DNAAF8, ACYP1, LAD1, LINC01252, FAM220A, ENSG00000236153, MYO18A, CITED2, HCFC1, LPCAT3, LENG8,
ENSG00000224988, HARS1, BPNT2, PIK3CD, AC012358.3, ENSG00000259164, SLC22A4, DLG5, RPS21, RAB18, TJP1, ASH2L, Y_RNA, ENSG00000259349, CCDC7, NGRN, TMEM68, CDC42SE2, ENSG00000267598, TMEM97, PARVB, ZNRD2, SRSF9, ALDH1B1, GALNT11,
AL133499.1, DPM1, SLC66A1LP, ZNF543, IVNS1ABP, XPOT, CDC42SE1, NDUFB2-AS1, KIFC2, TMEM52, APOM, PHIP, ENSG00000248235, RNASEH2B, PPP1R13L, PDS5A, AP3M1, IQANK1, SPDYC, NEXN, GEMIN7, ZFP62, SMYD5, USP6NL-AS1, APAF1,
PIF1, ENSG00000254860, LINC01128, SAP130, STRIP2, RDM1P5, ZNF236-DT, OGFOD3, CORO7-PAM16, WASL-DT, ZNF542P, LOC100422399, ITPR3, F12, PAXIP1, PCYT1A, ENSG00000225039, LRRC41, SUGP1, MEPCE, UBE2L3, CTDP1, ZNF398, NUP214, STX18-AS1,
FOXP1, KCNQ1OT1, C1QL4, MEIOB, SDC3, FADS6, ZNF600, DECR2, F11-AS1, ETV7, CSRP1, MIEN1, CDKN1C, SMCO4, EXOC2, TM9SF1, METTL26, NAGPA-AS1, CTNNBIP1, EFNA1, ENSG00000266929, BET1L, IDUA, STK32C, ITGB2,
ENSG00000247699, CD99P1, ZNF274, ARHGAP12, ZCWPW1, HAX1, SLC25A42, VPS4A, SNX3, FOSL2, THSD4, PYURF, MKRN2, CRKL, BCL9L, RAB4A-AS1, MMAB, ST3GAL3, ZNF697, SPRYD7, ODF2, ENSG00000228616, RGS19, TIMM8A, PPIE,
DICER1, TLR5, KMT5B, ZNF239, RTKN, TCP11L2, NXPH4, ZNF225-AS1, ENSG00000269403, ENTPD2, RAB11FIP4, CTH, KPNB1-DT, TCFL5, TRIM65, ZFP14, IDH3G, MCRIP2, TSFM, SERPINB9, EBI3, SNORA57, TRAP1, UBE2D2, USP38,
ICAM3, KLHL17, TMEM127, DHFR, EOGT, AL353801.3, AC022098.2, AC087164.1, VPS45, ESYT2, PIP5K1A, NOCT, PPP1CC, RB1, ZNF460-AS1, INPP4A, CBLC, SLC35B3, FLVCR1-DT, RNF166, AL138831.1, ETV3, SLC25A45, CDC45, OSER1,
ZNF417, LCN12, NAT9, KCNH4, CTTN, SEC63, AC114956.3, TMEM272, RN7SL471P, MT-ND2, SPRY1, BAZ2A, PACSIN3, FOXK2, NELFA, MZT2A, SNRPF-DT, AP4B1, PDE3B, RAG1, ENSG00000262660, CHTF8, ENSG00000229766, ENSG00000273189, SLCO4A1,
RASGEF1C, AC138466.1, MFSD8, POP7, PIP5KL1, CHCHD3, SOX2-OT, EFCAB14, TMEM147, EIF4EBP1, ZMAT3, AC093677.2, EPHA2, ARRDC4, DTL, MPIG6B, PELP1-DT, COL6A4P1, MPDZ, SMG1P1, ACYP2, CCDC12, ZNF263, SPINT2, TCTN1,
CELF4, COMMD10, ADCK5, ALPL, ARPC1A, RPN1, ERMARD, ARSK, PARP6, OGDH, ENSG00000255568, SELENBP1, RHOA, E2F5, TRMT6, ENSG00000264300, AL031848.1, TLX3, TP53TG1, ENSG00000281501, MTPN, LINC00898, FBXW7, CHRAC1, ENSG00000251015,
ATP6V1E2, ENSG00000264187, GRIN2C, ENSG00000237276, HMGN1, RASGRP1, SLC9B2, PALS2, LAGE3, HSD17B4, TMEM64, ENSG00000200084, STC2, EPN2, CRISPLD2, ENSG00000239969, RNF182, MCIDAS, ENSG00000215447, RRP12, NOD1, AP000350.5, NUB1, TPRA1, SCLT1,
KDSR, RASA1, KAZALD1, ZNF655, ZFAND3-DT, ENSG00000203321, ENSG00000274748, HSDL2, MBLAC2, TPRG1L, TCAIM, KDM5A, CIZ1, YAE1-DT, DENND2A, RAP2B, ZNF490, AC114488.3, PPIB, MIR4458HG, ENSG00000260233, NUP133, RHOBTB3, BLVRA, ENSG00000256950,
RPA3, TAF4B, GCN1, AC009570.1, OSBPL1A, ENSG00000256632, MAPK8IP2, ZNF43, AC010205.1, TAF1B, EXOC5, ZNF639, PITRM1, SYNJ2, KIAA0753, LEMD2, TMEM65, INPPL1, MAF1, MAPKAP1, ENSG00000232104, PSMD11, CCDC134, MIR5692A1, CNNM2,
HIP1, SMCR8, ENSG00000279827, LANCL1, EXOSC3, SLC30A4, RBM33, GCFC2, USP42, PPP4R3A, MAD2L1, LOC124904695, CCDC97, SVIL-AS1, ASIC1, OTUB2, RPL23A, EEF1A2, AC092807.3, SNORA26, ENSG00000247317, PPP1R35-AS1, WIPF2, SAP30-DT, ZNF778,
ISOC1, SPART-AS1, PRKDC, RAB33B, APBA1, ENSG00000263293, GPR153, MTND1P35, DDX39B, MTCH2, LOC107985532, ENSG00000257839, COMMD5, ENSG00000180385, EIF2B5, PCNT, TATDN2, AC103724.3, DBI, MT-TF, ENSG00000249572, HNRNPUL2-BSCL2, PTP4A1, RN7SL160P, OPRL1,
FBF1, NEPRO-AS1, CHD9, FAM167A, CFAP73, BRD3, GPR37, VPS9D1, ABCE1, VPS13B, ERLIN2, MT3, SYT2, CTNNA1-AS1, MINDY4, AL020997.2, SLC12A9-AS1, BAG6, CKAP2L, CAMK2N1, SH3BGRL3, SRD5A1, ENSG00000227398, KLK13, NCOA1,
ENSG00000271380, SKIDA1, VPS54, CIBAR1, LENG8-AS1, AL049796.1, SAAL1, TRAPPC10, WDR54, BOD1L1, AL031665.2, DDX19A-DT, NDUFS8, DNAJC21, SMAD3, WHRN, LGALS8, SLC7A6, FNTA, WDR86, AC010336.3, CFL1P1, TRIM14, RMRP, ZNF554,
MTHFD2L, ENAH, DPY19L3-DT, RHBDD3, TMEM14C, POU5F1, RNF187, COMMD2, PGLS-DT, COXFA4L3, CEBPZ, SRSF7, EPS8L2, KDM7A, TBCD, ENSG00000277112, ZNF57, CORO1A, UTP15, SLC29A1, LSM10, CRIP2, ANKRD16, TDH-AS1, GPSM3,
S1PR4, ENSG00000245904, SAFB, PCM1, ANKRD13D, FH, ARL2-SNX15, HDDC3, ENSG00000277830, CBR1, MAFK, SLC9A8, GSEC, ENSG00000186301, ENSG00000239435, TRIP11, AC091133.3, TAF1C, BX255925.1, MIR9-1, SLC25A5, UBE2S, DEUP1, BCR, PHRF1,
ZFP30, XYLB, CALU, STAP2, TGS1, AATBC, AC008738.1, YIPF2, FCRLB, PABIR2, CEP76, PIGG, ZEB2-AS1, ESS2, C14orf39, ENSG00000228175, ARHGEF16, HES4, POLD1, CPT1C, HSPB1, GADD45A, VAV2, AHCY, SLC35D1,
ENSG00000235151, MNX1, SLC39A14, ANKRD36, CRAMP1, ERLIN1, MAPK9-DT, MRPS27, TENT4A, CAP1P2, NME1, MIR596, CNPPD1, NDUFA3, GIPC2, KIF1C, TCF12, SRRM1, MIF, AURKAIP1, MACROD1, PSRC1, TOB2, ATPAF2, MCM2,
RASSF1-AS1, SNAP25-AS1, MIER3, PLK1, SORBS1, COPS9, F2RL3, ZNF786, SNHG16, PALB2, ATF4, ZNF213-AS1, NDUFB9, AC007686.3, B3GALT5, TLK1, RAF1, LOC105372295, NUDC, ERCC8, MTX2, PTGES2, ORC6, PLS1, PHF1,
LOC124904522, RAI1, CIMIP2C, CLCN5, SLC25A30, PBRM1, ZFP1, ENSG00000274760, FZD5, HMX3, PPP1R2, ALDH18A1, MRPL20-AS1, ZER1, EMC1, ABCB10, HSD11B1L, RAB6A, MUC4, ENSG00000151327, VARS1, ENDOV, MSH5-SAPCD1, KISS1R, TATDN3,
UGDH, CAMTA1, CIRBP, ME2, IL4R, ARHGEF19, GLIS1, LCORL, ENSG00000259461, HAGH, RCC1L, BTNL9, GORASP2, EWSR1, PAAF1, ZNF775, FBXO2, UROS, PPM1N, PRDX6, KATNBL1, PARD6A, BMP7, ATG16L2, ACLY,
CNIH1, RRM2B, TRADD, HSP90AA1, SAR1B, SUB1, RIPK2, MINDY2, ABCD3, ZNF680, ENSG00000244879, GPC2, FAM219B, NPHS1, SPECC1L-ADORA2A, IGLV3-32, VAPA, ENSG00000269476, TIGD1, ZNF514, TMEM86A, USP25, MOB4, COLGALT1, ENSG00000265136,
CEP120, ACHE, XPNPEP3, CCDC66, ZNF397, DPCD, NIPAL1, GATM, KLK10, ENSG00000230530, EIF4H, ZMYM2, TSC2, B3GAT3, RPS19, TARBP1, COG2, RNF19A, FASTKD3, GTF2H5, ECSIT, SNRPF, AC005332.4, ZNF598, DNAAF1,
MSANTD2-AS1, DHPS, LRRC27, SEPSECS, CAMK1, RCAN3, BICD1, CXorf58, RNA5S12, CCDC159, DNPEP, BORA, TBC1D25, TMEM161B-DT, LYPLAL1-DT, MILIP, PHF24, WWOX, MIR5708, KDSR-DT, IRF7, SMG1P3, FCHO2, TNRC6A, ATP5MF-PTCD1,
TSPAN31, ELAVL1, ANKRD26, TRAF2, ALDH1A2, URGCP-MRPS24, ARL2, PMS2P3, PRDM10, CBLN1, ENSG00000272894, CPSF4, ZSCAN22, BBLN, MLKL, DNPEP-AS1, C17orf100, KCNK15, AXL, TTC3, CHEK2, MIR142HG, TM2D3, TBC1D24, PPP2R5C,
PURA, PBX3, RAP1GDS1, DGKA, MSH5, GRIN1, PRICKLE3, MRGBP, PHF3, ENSG00000273257, OBSL1, ENSG00000196295, PIGA, CASKIN2, FHL1, MRPL9, ARID3B, CCDC77, RN7SL246P, TMEM263-DT, ABCC10, FTCD, SMARCD3, ARHGAP22, UBIAD1,
HNRNPAB, SNRNP70, ENSG00000269469, RAPGEF6, UQCC5, KAT8, KCNJ5, ENSG00000280035, SNX6, ZNF81, SLC37A3, TARS3, RBFA, USP44, EOLA1, ZNF691-DT, DNAAF6, MTHFD1L, SETD2, LYL1, SNHG32, PRTG, ZNF148, ASF1B, ALDH9A1,
RUFY3, AC026691.1, AC130343.2, TTC28, LRWD1, ZNF346, BPTF, STEAP2, MAP2K1, CPTP, RPS6KA2, UGCG, P4HA1, GCLC, PRKAG2, CCDC74BP1, SMIM1, ECI2-DT, FKBP5, MTRR, RN7SKP114, PEAK3, TJP2, CLIC4, MAP7D1,
RIPK1, RNF44, RCN3, DMKN, CD72, AC110285.5, ZNF276, POLR2J4, KIFC1, DUS3L, ATOX1, CDC42BPG, ENSG00000279689, GNPDA1, AL357314.1, CRYM, SNRNP40, ENSG00000258653, RAP1B, RNF216P1, TSKU, MTHFR, AKT2, SYNC, MIR301B,
HRH3, GNB1L, NSMAF, ENSG00000270705, UAP1, MAP4K3, TAOK1, RAB23, ZFAT, ENSG00000250061, PFN1, PIBF1, ZDHHC5, BBS5, ANO10, ANAPC11, PARD6G, ENSG00000279306, KLHL18, CCDC117, C20orf204, IQCC, IFT52, VCL, AHNAK,
L2HGDH, TRIM59-IFT80, FLCN, C1orf52, HSPA1A, KAZN, UNC13B, RPP38-DT, SLC2A4RG, MOB3C, ENSG00000178636, CUEDC1, ECE2, H2BC5, PDXP-DT, SP3, MAP4K1, DEK, PUS10, MAN1A2, MANSC1, AC026202.3, GSK3B-DT, UFSP2, ALKBH2,
ENSG00000273432, MDM2, DERL3, SSH2, CYRIB, DDX5, ENSG00000283577, EPM2A-DT, ENSG00000249740, HIF3A, LRRC8B, BNIP1, PROSER2, FBXO6, DPY19L2P3, AMOTL1, NDUFA8, ENSG00000259132, PMS2P4, THOC6, SERAC1, TSPAN12, RNGTT, UBA1, ZHX1,
IGF2BP2, RNFT1-DT, FKBP9, SPTAN1, SRA1, ENKUR, PIK3R1, ENSG00000267426, SIRT6, ENSG00000231513, RBM25, KIF2C, ENSG00000259251, ZMYM6, ENSG00000248503, ERBB3, TLN2, PPP6R2, DACT1, FNDC11, TIMM44, SMARCAD1, SPATA1, DHX35, XXYLT1,
SRCAP-AS1, TSPAN4, ENSG00000282413, NEDD4, ESRRA, UBE2V1P4, SDCCAG8, ACOT13, STAT4-AS1, AC098828.2, IFNAR1, SMIM14, ENSG00000279605, ANKRD31, GPR180, SNX2, VPS29, AC117394.2, ZNF688, ZNF41, URGCP, NOP56, SCN9A, PIDD1, TMCO4,
ENSG00000228782, EIF3F, AUNIP, PARP2, AC243829.1, PALD1, MDM4, ENSG00000213160, PDK1, PIP4K2C, STK17B, STIMATE-MUSTN1, IFT88, ZFAND5, STMP1, SNAPC4, TNFRSF10A, RPP25L, ENSG00000283143, FBXO5, NAAA, P4HA2, MRPS17, ARMC6, MTHFD2,
ESAM, BTG2, ATL2, ENSG00000260874, NCOR2, AC048341.2, POLG, LSM14A, LURAP1, AC131235.3, FECH, CTXN1, LOC101928708, RNF32, ADK, CFAP43, DEAF1, ENSG00000260774, NRSN2, JAK3, CALB2, TIRAP, ZFYVE28, UHMK1, TBL1XR1,
GOLM2, ADGRG1, ASPNAT, KIF21A, PAXIP1-DT, KIDINS220, STEAP1, ENSG00000249085, SFMBT2, DESI2, PRXL2B, SRP19, ATP2A2, RAB5C, APTX, CROT, LINC02226, AL162386.2, SLC43A1, PPP1R35, ZFP69, TSPAN14, SNORD49A, SNHG31, EIF4E2,
TSSK6, PTDSS1, DLAT, FAM47E, C1orf167, TBC1D8-AS1, LINC00933, DNAJC10, ID2-AS1, ENSG00000268230, LINC02981, SPATA6, AL359397.1, S100A11, SLC8A2, HINT2, CDKL3, RPLP2, ENSG00000260493, ARHGAP40, GPR3, CIC, GTF2E2, EPHB1, ZNF627,
TRAF6, PIGZ, EXOSC9, ZNF283, GFUS, NAIF1, AC104472.1, KDM4B, NAP1L1, ZNF596, SEMA7A, NKIRAS2, AOPEP, GRB2, EP300-AS1, ZNF292, SLC43A2, SLC27A5, ENSG00000277142, C11orf91, CHST10, AK7, PFKFB2, TEAD2, POLD2,
NARS2, WIPI2, WNT3, DCTPP1, ZMYND11, ZNF821, MIR3188, SAXO6, ZFAND2A, H2BC21, ABHD1, TRNAU1AP, ASL, MRGPRE, ENSG00000279673, CEP112, UNKL-AS1, BABAM1, H3C12, ERI2, ZNF10, ENSG00000256028, CCDC83, LOC124900372, AC079610.1,
PCGF5, RBL1, SSR4P1, LOC101929470, GFOD1, HLX, CNOT12, YWHAZ, REX1BD, ARHGEF17, IZUMO4, ERCC6L, SEPTIN7P2, GGA2, PAQR4, ATP7B, PRRC1, MTND5P31, CPNE8, AC007637.1, PACS2, ERP29, POLR2F, TJAP1, LINC02709,
LINC02577, ACOX3, MCUR1, HPS4, ZNF326, PRR35, THAP5, CDCA4, PCID2, CNOT2, SNHG29, ENSG00000270412, EIF2B4, VPS35L, AL137802.2, LBH, DIRAS1, CPNE1, ELL, ENSG00000231170, MYCBPAP, IK, TMED5, RAB37, UBE2E2,
DUSP5, PKN1, CCNL1, SLC35B2, MIR4477A, GDAP1, TUBGCP6, PSMD9, ZNF573, TDRD7, RBM7, LOC124903398, AC093249.2, BMS1P4, REEP5, NDUFA13, INTS1, SERHL2, VHL, ZNF395, EIF4A1, ENSG00000243479, MATCAP2, UBAC2, YME1L1,
TOB1-AS1, ZNF25-DT, ENSG00000259424, KCNT1, ACY3, CSPG4, COXFA4L2, DCAF11, EBF2, ZNF160, LYPLA1, RBM48, ENSG00000272853, ZDHHC9, ZNF383, ZUP1, TMEM200B, LZTFL1, SLC25A12, ACADS, APPBP2, TXNDC17, LINC02028, AFMID, KTN1-AS1,
SRP14, AC015911.3, PPP1R15A, MRPL39, HFE, ARHGAP33, TCEA1, PRMT9, STAG3, WDR76, ENSG00000252824, IDI2-AS1, ARID1A, KANSL2, OGA, CITED1, SFI1, ENOSF1, ENSG00000225880, LOC124900193, RBPJL, TP53BP2, TMEM177, TUBB4B, ZNF593,
ETV5, CCAR1, RAB2A, ENSG00000249650, KCNK1, SLC38A2-AS1, TRERF1, MYEOV, PTGES2-DT, CRBN, ENSG00000203709, CACNA1H, KAT14, TPRN, NETO2, NEK4, SNX25, ARPC5L, AIFM1, AQP10, CBY1, AC233992.3, SSBP1, TEAD1, MAP3K14,
ANAPC4, NCOA7, THTPA, ANGPTL6, LINC00629, GPSM1, PLEKHA8P1, GPN3, SMC5, CDC42EP2, TMEM263, CREBBP, H2AC17, CSNK1E, TRAPPC9, KCNC3, ANKS3, DSE, ENSG00000260924, AUP1, LRP8, BTBD9, CEP192, CAPN12, ZNF252P-AS1,
ENSG00000231310, NPM1, ZNF224, MIR375, LOC105370047, TKFC, ERI1, ENSG00000206828, COX18, PEX6, CDC27, ENSG00000223799, TRIM33, NOL4L, CCDC40, TEDC1, CDHR2, FABP5P3, MIR3912, ETHE1, BZW2, COX6B2, AC012615.4, FBXL16, LINC01126,
MRI1, UBE2Q2, SCP2, FADD, MT-TM, LZTS2, HSPA8, PTCH1, MC5R, RRP1, KCTD9, ENSG00000168852, EIF4B, RPA2, ENSG00000182814, IL4I1, RPS14, GJC1, RAD51D, AL356652.1, PSEN1, CACUL1, AP003392.4, CNTRL, AP001062.1,
BFAR, ZNF696, TRIP4, CARD10, PHOSPHO2, MIPEP, KCNIP2, H3-3B, CCNE2, PLCXD1, BNIP3L, LOC124904890, SERINC2, C1QTNF6, A1BG-AS1, NR2C2, CTPS1, CDCA2, MCAT, USP2-AS1, FOXD3-AS1, PGGHG, KPNA3, RASGRP4, WDR59,
FYN, CSE1L-DT, C2CD2, ANK1, LOC124904154, FOXD3, APRT, TAF1D, AK4, PHPT1, WDR45, GZF1, ABHD15, PDLIM5, GAK, TANGO2, AGRN, PRPF19, ENSG00000169084, DUSP18, ENSG00000204685, TTYH3, AC020659.2, TUBA3FP, LINC00954,
TUBD1, ENSG00000279609, ST3GAL1, NFASC, TSPAN5, TP73, EML4, DCUN1D4, NCBP3, KCTD18, ZNF236, DIDO1, MED9, GCHFR, ZNF778-DT, TNFAIP3, RASSF1, TBC1D4, ATP6V0D1, PSMG4, SCAP, BAK1, MAFG, ENSG00000230866, NUP153,
NIT1, LETM2, TK1, DCP1B, LRP2BP, PRKCA, ENSG00000253320, CUL9, ZNFX1, SLC39A8, PPP3CA-DT, KAT5, SYNGAP1, MAP1LC3B, CCDC61, HIF1A-AS3, BRD2, MORN1, RRP8, FOXJ3, HCG27, OTUD7A, ARHGEF10, CWC22, SLC9A3-OT1,
NPW, ADRM1, MAPK14, UTP11, HERPUD2, KLK8, ENSG00000259347, MYO1D, SMIM14-DT, GEMIN8, ZNF394, SLC22A31, ENSG00000230910, TMEM131, WWC2-AS2, PGS1, MRPS16, ENSG00000213453, PIMREG, PCYT2, AL138995.1, WRNIP1, VAC14, SLC41A1, ENSG00000253258,
HLCS, BUD23, RNU6-92P, MSRB2, API5, LIPE, ADAMTS17, SLC39A6, BHLHA15, NANS, ENTR1, ITGAV, PEX1, METTL5, ATG10, DHCR7, C19orf38, SMYD3, IGLV6-57, KIAA1958, RASL11B, NRBP1, GRAMD4, DNAI1, ENSG00000267299,
NTAQ1, NPPB, AKR1D1, ENSG00000141979, TRIP12, NFATC2, LINC02762, TTLL1, TCF7L1, ENSG00000271576, AC006116.9, AC110767.1, TASOR, ZNF84-DT, ATP5IF1, MON2, ENSG00000280277, RSU1, DKKL1, ZBTB9, BAZ2B, TIPE1, ADSS2, CHPT1, USH1C,
PSME3IP1, TRIM67, NFATC2IP, ENSG00000272967, TMEM134, NANOS3, GTF3C5, FLJ38576, DVL1, LOC105370792, ZNF766, TSR1, ENSG00000169093, CCND3, ENSG00000275630, NUDT16L1, ENSG00000119812, AC099811.5, ASAP2, MAP3K20, CUX1, ISCA1, RPL10, DONSON, MIR7155,
HDHD5, SLC39A13, ENSG00000268784, PHF10, SLC25A19, AC117500.3, SNORD46, SNX19, BCAT1, TMEM106C, ZNF420, ENSG00000254779, RCC2-AS1, KANSL1-AS1, ENSG00000205622, EIF2AK4, COQ2, LINC02361, UQCRH, ADAT2, Z95114.4, NELFE, ADAM33, UBE2F, LCN9,
ZNF761, SRPK2, RMP24, EEF2, UBE4B, RNF13, H2AX, CCKBR, DEPDC1B, PDZD8, CRACD, YTHDC1, POLR1E, PCMTD1, RAB3D, BAIAP2L2, USP9X, BMP8B, SLC6A17, AC025048.1, ALG6, PDIK1L, TSSC4, TASP1, IFT74-AS1,
INSM2, STOM, FRMD8, NSUN4, ALAD, GLUL, SIRT7, RAB3A, NOL7, NPTX1, ENSG00000254483, ENSG00000228323, CEP19, PNCK, NBPF3, ZMIZ2, LOC101928450, ARL6IP4, LGMN, IER2, MGAT4A, GLOD4, ENSG00000249673, PDXK, CNOT7,
RAB14, FAM20B, EML6, METTL13, ENSG00000164053, SNAP29, STK10, TXNRD2, DDIT4, NMD3, HDHD5-AS1, ORAI1, RPL7A, DOLK, ENSG00000236021, STK16, LYRM1, WNT10A, C22orf23, DNM1L, ZNF77, ZNF770, POLR1C, DENND6A, GLTC1,
H3C4, SLCO5A1, SEPTIN2, IKZF1, AC096649.1, INO80C, OBSCN, LINC01201, ESCO1, CCAR2, ICMT-DT, PCBD2, RPL13, KAT6B, CEP83-DT, DCXR-DT, AC010271.2, PLAUR, UBE2D1, LACTB2, CCNY, ZNF594, EOLA1-DT, TMEM147-AS1, LINC01124,
SLC6A8, EBF4, FNIP2, COMMD6, HOOK3, RNY4, PUS3, NALF1, BBS9, ASIC3, CCDC24, CDCA7L, ENSG00000196605, UBOX5, ENSG00000133808, CDC14B, NKAIN1, AGAP2, CENPI, NPTXR, ZNF487, SNRPA1, SNX30-DT, SIK3, UTP25,
SMARCD2, EIF2AK1, LINC01194, MAFF, ZNF449, FURIN, MMP17, AC100791.3, PARK7, NUDT16-DT, MIR5188, SUSD1, IMPDH1, PDHA1, TCP11L1, TSEN34, ENSG00000240050, SLC25A16, ENSG00000236514, M6PR, LINC02166, H1-9P, BAD, RMND5B, GRHL1,
ENSG00000283352, POLA2, ENSG00000272172, AC018926.2, MIR4757, COA6, GPI, EIF3B, RPL8, PTGES3, AL356441.1, TMEM161A, SEC24B, TRPM7, SLC24A1, ENSG00000272081, ADCY7, TTLL3, MIR1302-3, SMCHD1, ANKIB1, ABCA17P, ENSG00000279363, MYL12-AS1, ZNHIT6,
GAB1, ZFP82, SLC25A28, NTHL1, EXOSC6, CYB5R4, ENSG00000240063, CCS, FLOT1, DGKE, SOCS7, MADCAM1, ABAT, NAPRT, PRR23A, ZNF280B, CRYZL2P, TRMT2A, HELZ, AVL9, SRRD, MIR3143, NPL, CLIC1, PSMB9,
NSUN6, PHACTR2, ARHGAP28, YIF1A, USH1G, TMEM201, AC097358.2, PLEKHF2, TPM3, DSCC1, TSC22D4, LINC02482, PERM1, NFAT5, UBE2E1, NT5C3B, MIR1538, IL15RA, SYNGR3, GDE1, PLEKHG5, RPS15, AL137060.3, VWDE, TACR1,
FOXO3, PELI1, SKIL, CDC73, GP1BB, GDPD5, CNGA1, CRYL1, CAPRIN2, BBOF1, SPATS2, KHDRBS1, LRP5, ENSG00000271443, B4GAT1-DT, LOC105374655, RANBP2, TENT5A, NR3C1, FAM168A, GRID2IP, ENSG00000261553, PRPSAP1, PDPR, NDUFV1,
BCL7C, MEF2A, KIF23, FAM117B, GPR199P, ENSG00000230832, GSDMD, IDI1, ENSG00000216775, STRADA, SMG9, TMEM62, ARHGEF18, LOC105373974, THBS1, ROPN1L, SCN4B, FBRSL1, CBX8, PRICKLE1, CLCN7, ZNF584, SLC52A2, POLR2B, ATPSCKMT,
ZNF354B, NPB, NOTUM, TMEM18, DHX33, SPSB3, HSPA4, MASTL, OAZ3, LRIG2-DT, MIGA2, L3HYPDH, NCAPG2, TOR2A, UHRF1, KLHDC1, TSLIG3C, VSIG10L, ATP5MJ, GEMIN6, FABP5, CYP20A1, ENSG00000273674, RRP7A, AC073133.1,
FLT3LG, GUSB, PLPBP, DCTD, UQCC4, TMEM184C, HLA-DMA, AXIN1, DNAJA2, AHCYL2, FZD3, PPP3R1, CTBP1-DT, AL392046.1, RAD52, GOPC, AP006621.1, KIF9, AC254629.1, CCSER2, SLC41A3-AS1, DNAJC27, CYP2B7P, SRSF1, GABRB3,
GPD2, CDKN2AIP, AP001160.3, WASHC4, SMG1, DOCK8, FANK1, KDM5B, SHOX2, NKAPD1, TBL1X, TAX1BP1-AS1, MICAL2, CCND1, HIC1, SLC9A3, DOCK2, TMEM14B, D2HGDH, AC005696.1, DDX25, ITPKA, HDAC3, VSTM2A, RTN3,
KLHL27, MATK, ATP6V0A1, ILK, FMNL1-AS1, NME6, TMEM176B, AK2, SPMIP8, AC005381.1, RN7SL525P, KIF26B, MTHFD1, RUFY2, FAABTP, ARL16, GPR176, SLC12A9, CDH23, STOML1, ENSG00000171570, WIZ, NQO1-DT, ENSG00000257052, MKNK1,
DDX11, PDGFA, AGL, AP000936.1, EIF4G2, TAL1, PPP2R5A, INPP5A, RPL21, FARS2, KDELR2, ENSG00000279901, TET2, PFKFB3-AS1, STRN4, EFCAB10, TAPBP, ZCCHC2, ELF2, LENG9, SLC39A3, AEBP2, CRTC3-AS1, MAML1, WDR37,
HSPA9, CPNE7, TTC12, AL731577.2, SETX, ADAM15, HMGN3, ACTR8, DPF2, NAA10, ZNF805, PDAP1, PABPC1L, EEIG2, ARL4A, IFI27L1, RHOG, MIR4479, EXTL2, STRBP, MEF2D, CCDC146, SAE1, TMEM204, FSD1L,
DDX31, MRAS, NCBP2, NUDT8, DARS1-AS1, DGAT2, ZNF33A, AKR1A1, TTLL13, KRT8, PDE6D, HNRNPF, LIPT1, WDR83, ZCCHC17, MIR4492, DUSP22, BTBD1, ZNF12, ZNF337-AS1, AC068724.1, LOC101927572, NCDN, GFOD3P, PIGU,
FAM222B, LRRC59, GDF9, CAND1, ZBTB24, CARHSP1-DT, ENSG00000254635, AL020996.1, CTBP2, ENSG00000254067, SLC2A8, CEP83, ANTXR2, TDRD12, PPARGC1B, HOXB2, TPI1, ARMC2, MTMR14, AC024651.2, KRAS, PTPN4, GSDME, KCNK4, BRIX1,
GTPBP3, SAXO5, FOXO1B, AK1, GRB7, AHSA2P, SLC10A7, ZNF890P, COPS6, CMTR1, DNAJC13, PKMYT1, LMBR1L, UBP1, CILP2, PGRMC2, THUMPD2, CTSF, PTP4A3, CCT8, NUP50, STX18, AIF1L, AC013553.3, SBDSP1,
ENSG00000245281, ZYG11A, HIPK1-AS1, SH3GL3, NEBL, CIAO2B, CNDP2, AGBL5, NADK, EPB41L1, ENSG00000275613, GNAT2, LRP4-AS1, CORO1C, RBAK, ENSG00000250222, TTK, NEURL3, GFPT1, INPP5F, CAT, AC008406.3, AC012313.9, HSPB2, USP32,
CBFB, SLC6A6, MYNN, ZNF799, ZC3H15, DAP3, KEAP1, SWI5, TMEM44, SRRM2, DHCR7-DT, ZMYND19, ANXA11, JDP2, LRRC78P, TIGD7, MFGE8, IRAG1-AS1, ZNF500, ARIH2OS, ZCCHC24, PRKD2, DNAJC7, AL031432.3, TRIM24,
SLC66A1, BICD2, LRRD1, LHX4, RRAD, ENSG00000259983, KAT6A, BIVM, COP1, MED29, DIPK2A, CHCT1, HGFAC, CACNA1G-AS1, NHEJ1, SFT2D1, DRG2, KIFC3, DNM1, CHMP5, RPS17, TNRC6B, PCGF3-AS1, SNED1, ENSG00000267530,
ELN, TMEM250, PIGP, CPLX2, C22orf46P, MIF4GD-DT, MPG, OSBPL9, NAE1, MTND5P11, MAK, EFR3A, RP2, ARMH3, HERC4, AL139412.1, GPR176-DT, PSMA4, SLMAP, ENSG00000264834, NFIL3, ARF5, CRABP2, ZNF497, TGM2,
CRLF3, KCNH8, RTN2, ENSG00000206417, VPS53
